Organism: Homo sapiens
Source: Probes & Drugs

Targets (6):
- CYP1A2 (cytochrome P450 family 1 subfamily A member 2): biochemical pActivity 4.5
- FBXO3 (F-box protein 3): biochemical pActivity 4.4
- FFP: biochemical pActivity 4.1
- IMPA1 (inositol monophosphatase 1): biochemical pActivity 8.7
- LEF: biochemical pActivity 4.5
- MAPT (microtubule associated protein tau): biochemical pActivity 4.55

Compound: Carboxy-PTIO, potassium salt
